positive regulation of CD4-positive, alpha-beta T cell costimulation (GO:1900281)
Homo sapiens, miEAA, GO Annotations indirect mature

microRNAs (9):
hsa-miR-3182, hsa-miR-329-3p, hsa-miR-362-3p, hsa-miR-3941, hsa-miR-4303, hsa-miR-4682, hsa-miR-603, hsa-miR-6869-5p, hsa-miR-8485
